Gene set: negative regulation of platelet-derived growth factor receptor signaling pathway
Species: Homo sapiens
Database: Harmonizome dataset GO Biological Process Annotations
Description: Any process that stops, prevents, or reduces the frequency, rate or extent of the platelet-derived growth factor receptor signaling pathway. (Gene Ontology, GO_0010642)
Link: http://amigo.geneontology.org/amigo/term/GO:0010642
Set type: biological process
Association: gene-biological process associations from curated gene annotations
Measurement: association by literature curation

Genes (10):
- APOD (apolipoprotein D)
- PTGIR (prostaglandin I2 receptor)
- SNCA (synuclein alpha)
- NHERF1 (NHERF family PDZ scaffold protein 1)
- PTPRJ (protein tyrosine phosphatase receptor type J)
- LRP1 (LDL receptor related protein 1)
- ADIPOQ (adiponectin, C1Q and collagen domain containing)
- PTPN2 (protein tyrosine phosphatase non-receptor type 2)
- NDRG4 (NDRG family member 4)
- PHF14 (PHD finger protein 14)
